Organism: Mus musculus
Source: DoRothEA, low-confidence levels D and E
Confidence scale: A (highest, curated) to E (lowest, predicted from motifs or co-expression)

Confidence E, positive mode of regulation (782):
1110038F14Rik, 1810055G02Rik, 2210016L21Rik, 2310022B05Rik, 2510009E07Rik, 5031439G07Rik, 5730409E04Rik, 6430548M08Rik, 6430571L13Rik, A4galt, Abca3, Abcd1, Abhd3, Abl1, Ablim3, Acot1, Acot10, Acot2, Acot3, Acot5, Acot9, Acta2, Actg2, Actn1, Actr1a,
Acvr1, Acvrl1, Adamts2, Adamtsl4, Adarb1, Adcy2, Adcy3, Adcy5, Adcy9, Adgrd1, Adgre5, Adk, Adprh, Aebp1, Afap1l1, Aftph, Agap1, Ahdc1, Aifm2, Akr1b1, Akt1, Akt3, Aldh1b1, Alpk3, Amfr,
Amotl2, Angptl1, Angptl2, Ank2, Ankrd40, Antxr1, Antxr2, Anxa11, Anxa5, Anxa6, Aoc3, Aox1, Ap1m1, Ap2a1, Ap2m1, Apbb1, Aph1b, Aph1c, Arf6, Arhgap1, Arhgap10, Arhgap23, Arhgap35, Arhgef10, Arhgef11,
Arhgef17, Arhgef25, Arl2, Armc9, Arnt2, Arpc1b, Arsb, Asb1, Atf7ip2, Atl3, Atn1, Atp8b2, Aven, Axl, B4galnt1, B4galt2, Bace1, Bag2, Baiap2l1, Bap1, BC004004, BC034090, Bcl2l2, Bcl7b, Best1,
Bet1l, Bhmt2, Bin1, Blvra, Bmerb1, Boc, C1qtnf1, C1ra, C1rb, C1rl, C1s1, C1s2, Cacna1c, Cald1, Calhm2, Calu, Camk1, Camta2, Cand2, Casq1, Cav1, Cavin1, Cavin3, Cbx6, Cbx7,
Ccdc107, Ccdc13, Ccdc136, Ccdc149, Ccdc69, Ccdc92, Ccdc9b, Ccn4, Ccn5, Ccny, Cct8, Cd151, Cd248, Cd276, Cd59a, Cd59b, Cd63, Cd81, Cd99l2, Cdc42bpb, Cdipt, Cdk2ap1, Cdr2l, Cds1, Cds2,
Cenpb, Cers2, Ces2a, Ces2b, Ces2c, Ces2e, Ces2f, Ces2g, Cfl2, Chrac1, Chst14, Chst3, Clip3, Clmp, Cnot12, Cnrip1, Col12a1, Col4a1, Col4a2, Col5a2, Col6a1, Col6a2, Col6a3, Col8a1, Col8a2,
Coprs, Copz2, Coro1c, Coro2b, Coro6, Cox7a1, Cpne2, Crat, Creb3, Crtap, Crtc3, Cryab, Cspg4, Csrp1, Ctdsp1, Ctif, Ctsz, Cttn, Cuedc1, Cux1, Cyb5r3, Cyp2u1, Cyth3, D17H6S53E, D430019H16Rik,
Daam2, Dact3, Dag1, Dapk3, Dbn1, Dbndd2, Dchs1, Dctn1, Dctn2, Ddr2, Ddx54, Dennd1a, Dennd5a, Des, Dexi, Dgcr2, Dhx35, Dip2c, Dipk1a, Dixdc1, Dlg5, Dmpk, Dmwd, Dnaaf9, Dnajb12,
Dnajb5, Dnajc18, Dok1, Dok5, Dph5, Dpysl2, Dpysl3, Drap1, Dsel, Dtna, Dvl3, Dync1h1, Dync1i1, Dysf, Ebf2, Ece1, Efemp2, Ehbp1l1, Ehd1, Ehd2, Eif4g3, Emc6, Emilin1, Eml1, Emp3,
Eogt, Epm2a, Erc1, Ergic1, Esrra, Esyt1, Etl4, Evi5l, Extl3, Fads2, Fads3, Fam124a, Fam162a, Fam168b, Fam20c, Fam32a, Fat4, Fblim1, Fbln5, Fbn1, Fbxw4, Fermt2, Fez1, Fgd1, Fgd5,
Fgfr1, Fgfrl1, Fhl1, Fhl3, Fkrp, Flii, Flna, Flnc, Fmod, Fnbp1, Foxo4, Fpgs, Fstl1, Fstl3, Fxr2, Fyco1, Galnt2, Galnt2l, Garem2, Gask1a, Gdf11, Gfod1, Gjc1, Glg1, Gli3,
Glipr2, Glis2, Gna11, Gna12, Gnai2, Gns, Gpat4, Gpc1, Gpr161, Grb2, Grik5, Grk5, Gsdme, Gsn, Gyg1, Gypc, Habp4, Hacd1, Hcfc1, Hdac4, Heg1, Heph, Hhipl1, Hif1an, Hip1,
Hk1, Hps1, Hspa12b, Hspb2, Hspb7, Hspg2, Htra1, Idh2, Ifitm1, Ifitm2, Ifitm3, Ifitm6, Ifitm7, Ift54, Igfbp4, Igfbp6, Igsf9b, Ilk, Ilrun, Inka2, Inpp5a, Inppl1, Insyn1, Ipo13, Iqsec1,
Irag1, Irak1, Itga1, Itga5, Itga7, Itga8, Itga9, Itgb1, Itgb1bp2, Itgb3, Itgb5, Itpk1, Itpripl2, Jam3, Jcad, Jdp2, Jmjd8, Jph2, Kank2, Kcnd3, Kcnip3, Kcnj8, Kcnma1, Kcnmb1, Kctd10,
Kif1c, Kif7, Kirrel1, Klhl30, Klhl38, Klhl42, Lama2, Lama4, Lamb2, Lamc1, Large1, Larp6, Lats2, Ldb3, Lgals1, Limk1, Lims2, Lix1l, Lmod1, Loxl1, Loxl3, Lpar1, Lpp, Lrfn4, Lrp1,
Lrp10, Lrp3, Lrpap1, Lrrc32, Lrrfip1, Ltbp1, Ltbp2, Lzts2, Maf1, Mafg, Mafk, Map1a, Map1b, Map1s, Map3k10, Map3k3, Map4, Map4k4, Map7d1, Map7d3, Mapk4, Mapk7, Mapk8ip1, Mapkap1, Mapkapk2,
Marchf2, Marveld1, Mcam, Mcrip1, Mecp2, Med22, Medag, Mef2d, Megf8, Meis3, Mettl24, Mfge8, Mical2, Micall1, Mllt1, Mlxip, Mmp14, Mmp2, Morf4l1, Mpc1, Mpdz, Mpp2, Mpzl3, Mras, Mreg,
Mrgprf, Mrtfa, Msantd4, Msn, Msrb3, Msx1, Mtss2, Myh10, Myh9, Myl9, Mylk, Myo1c, Nacad, Nacc2, Naglu, Nck2, Ncor2, Ncs1, Ndn, Ndst1, Nexn, Nfe2l1, Nfic, Nfix, Nfyb,
Ngrn, Niban1, Niban2, Nid1, Nkiras2, Npr1, Nr1h2, Nrsn2, Nt5dc3, Nucb1, Nudcd3, Nup188, Nxpe3, Obsl1, Opn1sw, Orai2, Osbpl5, Osgin2, Pacs1, Palld, Palm, Pam, Parva, Parvb, Pcbp3,
Pcdhb15, Pcdhb19, Pcdhgc3, Pcif1, Pdap1, Pde1b, Pde4a, Pdlim7, Pea15a, Peli3, Pepd, Pfkp, Phc2, Pheta2, Pigt, Pink1, Pip5k1c, Pitrm1, Pkd1, Pkd2, Pkdcc, Pkig, Pkn1, Plaat3, Plbd2,
Plcd3, Plec, Plekha4, Plekhm2, Plekho1, Plekho2, Plpp1, Plpp7, Plppr2, Plxna4, Plxnd1, Pmp22, Pnma1, Podn, Pofut1, Polb, Pomgnt2, Popdc1, Porcn, Ppp1r12b, Ppp1r12c, Ppp1r14a, Ppp2r1a, Praf2, Prdm11,
Prelp, Prkab2, Prkaca, Prkca, Prph2, Prrc2a, Prxl2c, Pskh1, Psmc3, Psmd2, Ptgis, Ptpn11, Ptprm, Pxdc1, Pxdn, Pygb, Rab11fip3, Rab11fip5, Rab31, Rab34, Rab35, Rab36, Rab3il1, Rack1, Rad23a,
Rai1, Rai2, Rapgef1, Rasa3, Rasl12, Rassf3, Rassf8, Rbm15b, Rbm38, Rbm47, Rbpms, Rbpms2, Rcan2, Reep2, Rflnb, Rgma, Rgp1, Rhobtb2, Rhoq, Rilpl1, Rims4, Rin3, Ripor1, Rnf115, Rnf216,
Rnf26, Rnf41, Rps3, Rps6ka2, Rps6ka4, Rptor, Rras, Rtel1, Rtl5, Rtl8a, Rtl8b, Rtl8c, Rusc2, S100a6, S1pr2, Sacs, Samd4, Sart1, Scara3, Scarf2, Scmh1, Scn1b, Scrg1, Scrn1, Scyl1,
Sdc3, Sdf4, Sdk1, Sec22c, Selenon, Serpinb8, Serpinf1, Serping1, Setd1b, Setd7, Sgca, Sgcb, Sh3pxd2b, Sh3rf3, Shc1, Shisa4, Ski, Slc12a4, Slc20a2, Slc26a10, Slc2a8, Slc39a1, Slc39a13, Slc45a1, Slc4a2,
Slc9d1, Slit3, Smarca1, Smim10l1, Snap29, Snta1, Snx21, Snx8, Sobp, Sod3, Sorbs1, Sort1, Sparc, Sparcl1, Spart, Speg, Spock1, Spryd3, Srf, St3gal2, St3gal3, St3gal4, St6galnac6, Stard8, Stat5a,
Stbd1, Stim1, Stx2, Sumo3, Sun2, Sv2a, Svil, Syde1, Sync, Synm, Synpo, Synpo2, Sypl2, Syt11, Szrd1, Tada3, Tagln, Tango2, Tax1bp3, Tbc1d1, Tbc1d16, Tbl1x, Tceal3, Tceal5, Tceal6,
Tcf7l1, Tcn2, Tead2, Tead3, Tecpr2, Tecr, Tesk1, Tfe3, Tgfb1i1, Tgoln1, Thbs4, Timp2, Tln1, Tlnrd1, Tmem109, Tmem184b, Tmem250, Tmem43, Tmod1, Tmtc1, Tnfaip8l3, Tnfsf12, Tnip2, Tnpo2, Tns1,
Tns2, Tor4a, Tpcn2, Tpd52l2, Tpm1, Tpm2, Trabd2b, Trak2, Tram2, Trim8, Trio, Triobp, Trmt61a, Trp53i11, Trpv2, Tshz3, Tspan18, Tspan4, Ttc28, Ttc7b, Ttl, Ttll11, Tuba1a, Tubb6, Twist2,
Uchl1, Urod, Vasp, Vcl, Vipr2, Vopp1, Vps18, Vps26c, Wasf3, Wbp1l, Wdr1, Wfs1, Wiz, Wsb2, Zbtb42, Zbtb7a, Zcchc24, Zeb1, Zeb2, Zer1, Zfhx3, Zfp106, Zfp219, Zfp319, Zfp469,
Zfp629, Zfp668, Zfp853, Zfta, Zhx3, Zswim9, Zyx

Transcription factor: Zfp651 (zinc finger and BTB domain containing 47)
